MP_ABSENT_GERMINAL_CENTER_B_CELLS
Mus musculus, MSigDB 2026.2.Mm, Mammalian Phenotype Ontology

absence of rapidly cycling mature B cells which have downregulated IgD expression and exhibit high levels of binding by peanut agglutinin (PNA), and are involved in T-dependent immune responses; germinal center B cells are found typically in the germinal centers of lymph nodes and spleen

Exact source: MP:0008179

Members (5):
- Batf (basic leucine zipper transcription factor, ATF-like)
- Bach2 (BTB and CNC homology, basic leucine zipper transcription factor 2)
- Ltb (lymphotoxin B)
- Cd40 (CD40 antigen)
- Tnf (tumor necrosis factor)
